Organism: Homo sapiens
Source: ChEA3 tissue library, heart
Content: genes co-expressed with the factor in samples of this tissue

Co-expressed genes (300):
EAPP TRMT10A RPP30 C14orf119 MRPS14 ZFAND1 EIF1AX CCNK PDCD7 SNHG33 HES1 IFT57 ZCCHC9 CAAP1 SLU7 RP11-354K4.1 POLR2G GPR85 POP4 THG1L CCDC90B MAGOHB TGDS TIMM8A METTL14
SFT2D3 RMND5B CCDC59 OARD1 RPS13 IP6K2 RBX1 RPL22 GPR35 RP11-358L22.2 LNP1 TUBA5P C11orf58 RANBP1 C1orf52 TAF12 PCNX2 SS18L2 PMS2CL RHNO1 DNAJC17 CETN3 BRD2 DNAJB5P1 RPS29
TYW2 PLAG1 PMS2P1 TNFSF13B RP11-113I24.1 PPM1D PUS3 B9D1 MED31 C18orf32 RDH11 APTX CHST5 NEK8 EMC8 QRICH1 KRT10-AS1 C1orf74 PUS1 ZNRD2 SUGP1 PEX2 EEF1B2 CHUK ARL6IP6
HSPA13 C4orf33 SHLD3 RNF43 SPRTN YEATS4 YARS2 DKC1 RCC1 ETV2 C12orf57 ZNF691 CDADC1 ING2 PSG2 FBXO36 LYRM4 TMEM223 RIPK2 RP11-628J14.1 BTG3 CIMAP3 CCT6B UST RPS3AP46
EEF1AKMT2 AGPAT4 TMEM69 ADK SIX3 DPY30 DIABLO ZNF599 MFAP1 ZBED8 ZNF547 NDUFA2 PPM1N RP11-43P5.1 CYB5D2 SLC9B1 PRMT9 GTF2B DDX39B PAPOLG SEPTIN1 TRIML2 CCDC134 RPS20 FANCF
TNFSF9 ID2 SEMA4A DBP TLE4 PMS2P7 GBP1P1 RPL23A VPS72 HSD17B7 TMEM179B PRR3 SMIM11B RPL14 CDKL1 TOR2A TTC9C TTC39C ING1 DUSP10 HNRNPC RPL7P9 WBP1 IWS1 RAE1
ZWILCH PDGFA NAP1L5 C18ORF21 IST1 CDPF1 C19orf81 TTC32 ST20-MTHFS LSM8 CREB3L4 ZSCAN23 HELQ UBAP2 EIF4A2 EMX2 ASCC1 RFESD ZNF610 COX7C AURKA CCDC163 TYW1 MAGED4 MZT1
ATG13 ANKRD34A COG8 CETN2 SUMO2 BIN3 PPIL4 H2BC15 ARL13B AC104389.1 CHMP5 CCDC127 EID2B UBTFL11 TRIM23 SDR42E2 RHOXF2B RPL35A PMS2P2 CSKMT AC004386.4 CCDC174 RBMX PROCA1 GDF9
CTC-487M23.8 ZNF821 RP11-154D6.2 RPL32 PRPF40A PDCL GGPS1 GID8 NOP58 CTC-454I21.3 CMB9-22P13.1 ITGB3BP SNRPG EXOSC2 H2BC6 ODAD4 DNAJC2 RP11-540D14.8 RPA3 FBXO33 SLC60A2P1 CHST8 TRO HMGN1P14 RPL18A
CDNF HMGB2 TBC1D23 SYT14 RP11-618P17.4 NGDN CYP2R1 ZNF628 ENY2 HNRNPH3 MARVELD2 SNRPD1 KLHL35 ATRAID CRNKL1 RP11-1099M24.7 AC004980.7 TENT4A ZNF184 CCDC142 TIGD6 CTD-2554C21.1 COMMD9 C17orf67 SEC61G
CTD-2192J16.24 AD000671.6 TMEM60 NUDCD2 MRPL55 FDXACB1 RPS8 IL23A IFT43 EXOSC3 BET1 DDX18 MISP GSTCD AL928654.7 EEF1AKMT1 ZCCHC10 KATNA1 CELF5 MRPS28 DBR1 NSUN4 ALG5 NAGA ALG2
FAM110B RP11-114H7.1 TMEM253 RBM14-RBM4 SERP1 HDIP1 CEP83 RPL7AP64 BCL2L11 PPP2R3C ABCB5 TOMM22 DDX27 UBA52 SVBP TMEM78 PRPF38A LSM3 TRMT6 DUSP12 SNRPB2 RP11-365F18.3 IL32 SRP54 TAF1L

Transcription factor: ZNF830 (zinc finger protein 830)
